abnormal periodontal ligament morphology
Mus musculus, Mouse Genome Informatics, Mammalian Phenotype annotations of single-gene genotypes

any structural anomaly of the fibrous connective tissue that surrounds the root of a tooth, separating it from and attaching it to the alveolar bone; normally extends from the base of the gingival mucosa to the fundus of the bony socket, and its main function is to hold the tooth in its socket

Identifier: MP:0003668
Synonyms: abnormal periodontium ligament
Parent terms: is a abnormal tooth morphology; is a abnormal ligament morphology; is a abnormal periodontium morphology
Child terms with annotated genes: periodontal ligament hypercellularity (1); increased number of epithelial cell rests of Malassez (1); periodontal ligament necrosis (1)

Genes whose perturbation gives this phenotype (11):
- Dspp (dentin sialophosphoprotein): Dspp<tm1Kul>/Dspp<tm1Kul> PMID:22934831
- Ibsp (integrin binding sialoprotein): Ibsp<tm1Jeau>/Ibsp<tm1Jeau> PMID:23183644
- Ano5 (anoctamin 5): Ano5<em1Huyi>/Ano5<em1Huyi> PMID:30712070
- Tnn (tenascin N): Tnn<tm1b(KOMP)Wtsi>/Tnn<tm1b(KOMP)Wtsi> PMID:33552067
- Notum (notum palmitoleoyl-protein carboxylesterase): Notum<Gt(OST172035)Lex>/Notum<Gt(OST172035)Lex> PMID:26926082
- Itga11 (integrin alpha 11): Itga11<tm1Dgul>/Itga11<tm1Dgul> PMID:17420280
- Dcn (decorin): Dcn<tm1Ioz>/Dcn<tm1Ioz> PMID:11140699
- Postn (periostin, osteoblast specific factor): Postn<tm1Kudo>/Postn<tm1Kudo> PMID:16497272; Postn<tm1Sjc>/Postn<tm1Sjc> PMID:16314533; Postn<tm1Sjc>/Postn<tm1Sjc> PMID:23505553
- Dmp1 (dentin matrix protein 1): Dmp1<tm1Mis>/Dmp1<tm1Mis> PMID:18573980
- Nfe2l2 (nuclear factor, erythroid derived 2, like 2): Nfe2l2<tm1Ywk>/Nfe2l2<tm1Ywk> PMID:27070823
- Antxr1 (anthrax toxin receptor 1): Antxr1<tm1.2Bstc>/Antxr1<tm1.2Bstc> PMID:19622764

Further genes annotated to more specific terms (1):
Ctsl
